Organism: Sus scrofa
Source: Gene Ontology annotations
Aspect: molecular function
Evidence codes: IBA biological aspect of ancestor; IEA electronic annotation

Genes annotated directly (2):
- CHKB: enables, IEA; IBA
- CHKA: enables, IEA; IBA

GO term: choline kinase activity
Catalysis of the reaction: ATP + choline = ADP + choline phosphate + 2 H+.
Identifier: GO:0004103
Parent terms: is a kinase activity; is a phosphotransferase activity, alcohol group as acceptor
